RNF151 (Homo sapiens): relations recorded in curated interaction databases

RNF151 interacts with ABT1 (IntAct/BioGRID) [PMID 32296183]; ACIN1 (BioGRID) [PMID 33961781]; AFF4 (BioGRID) [PMID 33961781]; APP (BioGRID) [PMID 21832049]; BMS1 (BioGRID) [PMID 33961781]; BRIX1 (BioGRID) [PMID 33961781]; C1orf35 (IntAct/BioGRID) [PMID 32296183]; C7orf50 (BioGRID) [PMID 33961781]; C8orf33 (BioGRID) [PMID 33961781]; CCDC137 (BioGRID) [PMID 33961781]; CEBPZ (BioGRID) [PMID 33961781]; CLK2 (BioGRID) [PMID 33961781]; CLK3 (BioGRID) [PMID 33961781]; CT45A1 (IntAct/BioGRID) [PMID 32296183]; CTCF (BioGRID) [PMID 33961781]; DDX24 (BioGRID) [PMID 33961781]; DDX27 (BioGRID) [PMID 33961781]; DDX31 (BioGRID) [PMID 33961781]; DDX50 (BioGRID) [PMID 33961781]; DDX54 (BioGRID) [PMID 33961781]; DDX56 (BioGRID) [PMID 33961781]; DHX30 (BioGRID) [PMID 33961781]; DKC1 (BioGRID) [PMID 33961781]; DTNBP1 (BioGRID) [PMID 17577571]; DVL3 (IntAct/BioGRID) [PMID 32296183].
RNF151 interacts with EBNA1BP2 (BioGRID) [PMID 33961781]; EPB41L5 (BioGRID) [PMID 33961781]; FAM111A (BioGRID) [PMID 33961781]; FAM133A (IntAct/BioGRID) [PMID 32296183]; FAM9A (IntAct/BioGRID) [PMID 32296183]; FGF12 (IntAct/BioGRID) [PMID 32296183]; FTSJ3 (BioGRID) [PMID 33961781]; FYTTD1 (BioGRID) [PMID 33961781]; GLYR1 (BioGRID) [PMID 33961781]; GPATCH4 (BioGRID) [PMID 33961781]; GTPBP4 (BioGRID) [PMID 33961781]; H1-1 (BioGRID) [PMID 33961781]; H2AC11 (BioGRID) [PMID 33961781]; H2AC13 (BioGRID) [PMID 33961781]; H2AC15 (BioGRID) [PMID 33961781]; H2AC16 (BioGRID) [PMID 33961781]; H2AC17 (BioGRID) [PMID 33961781]; KNOP1 (BioGRID) [PMID 33961781]; KRI1 (BioGRID) [PMID 33961781]; LARP1B (BioGRID) [PMID 33961781]; LARP7 (BioGRID) [PMID 33961781]; LUC7L (BioGRID) [PMID 33961781]; MLLT3 (BioGRID) [PMID 33961781]; MORF4L1 (BioGRID) [PMID 33961781]; MOV10 (BioGRID) [PMID 33961781].
RNF151 interacts with MRFAP1 (BioGRID) [PMID 33961781]; MYBBP1A (BioGRID) [PMID 33961781]; NIFK (BioGRID) [PMID 33961781]; NIP7 (BioGRID) [PMID 33961781]; NKAPD1 (IntAct/BioGRID) [PMID 32296183]; NKRF (BioGRID) [PMID 33961781]; NKTR (BioGRID) [PMID 33961781]; NOC3L (BioGRID) [PMID 33961781]; NOP16 (BioGRID) [PMID 33961781]; NOP53 (BioGRID) [PMID 33961781]; NSA2 (BioGRID) [PMID 33961781]; NSD2 (BioGRID) [PMID 33961781]; OSBPL6 (BioGRID) [PMID 33961781]; PABPC4L (BioGRID) [PMID 33961781]; PAK1IP1 (BioGRID) [PMID 33961781]; PIBF1 (BioGRID) [PMID 32296183]; PNN (BioGRID) [PMID 33961781]; POP1 (BioGRID) [PMID 33961781]; PPAN (BioGRID) [PMID 33961781]; PPIG (BioGRID) [PMID 33961781]; PRDM15 (BioGRID) [PMID 33961781]; PRKRA (BioGRID) [PMID 33961781]; PRPF3 (IntAct/BioGRID) [PMID 32296183]; PUM3 (BioGRID) [PMID 33961781]; PURA (BioGRID) [PMID 33961781].
RNF151 interacts with RBM19 (BioGRID) [PMID 33961781]; RBM28 (BioGRID) [PMID 33961781]; RBM34 (BioGRID) [PMID 33961781]; RNPS1 (BioGRID) [PMID 33961781]; RPF1 (BioGRID) [PMID 33961781]; RPF2 (BioGRID) [PMID 33961781]; RPL15 (BioGRID) [PMID 33961781]; RPL17 (BioGRID) [PMID 33961781]; RPL26L1 (BioGRID) [PMID 33961781]; RPL3 (BioGRID) [PMID 33961781]; RPL4 (BioGRID) [PMID 33961781]; RPL7L1 (BioGRID) [PMID 33961781]; RPLP2 (BioGRID) [PMID 33961781]; RPS15 (BioGRID) [PMID 33961781]; RRS1 (BioGRID) [PMID 33961781]; RSBN1L (BioGRID) [PMID 33961781]; RSL1D1 (BioGRID) [PMID 33961781]; RSL24D1 (BioGRID) [PMID 33961781]; SCARA5 (IntAct/BioGRID) [PMID 32296183]; SF3B2 (BioGRID) [PMID 33961781]; SIN3B (BioGRID) [PMID 33961781]; SREK1IP1 (IntAct/BioGRID) [PMID 32296183]; SRP68 (BioGRID) [PMID 33961781]; SRRM2 (BioGRID) [PMID 33961781]; STAU1 (BioGRID) [PMID 33961781].
RNF151 interacts with STAU2 (BioGRID) [PMID 33961781]; TAF1A (BioGRID) [PMID 33961781]; TAF1B (BioGRID) [PMID 33961781]; TAF1C (BioGRID) [PMID 33961781]; TENT4B (BioGRID) [PMID 33961781]; THAP12 (BioGRID) [PMID 33961781]; TNRC18 (BioGRID) [PMID 33961781]; TSPYL2 (IntAct/BioGRID) [PMID 32296183]; UBC (BioGRID) [PMID 22992278]; UBE2D2 (BioGRID) [PMID 22992278]; UBE2I (BioGRID) [PMID 32296183]; UBE2J1 (BioGRID) [PMID 35831855]; UBE2K (BioGRID) [PMID 22992278]; UBTF (BioGRID) [PMID 33961781]; UPF1 (BioGRID) [PMID 33961781]; YBX1 (BioGRID) [PMID 33961781]; YTHDC2 (BioGRID) [PMID 33961781]; ZBTB11 (BioGRID) [PMID 33961781]; ZC3H14 (BioGRID) [PMID 33961781]; ZC3HAV1 (BioGRID) [PMID 33961781]; ZC4H2 (IntAct/BioGRID) [PMID 32296183]; ZCCHC3 (BioGRID) [PMID 33961781]; ZNF16 (BioGRID) [PMID 33961781]; ZNF512 (BioGRID) [PMID 33961781]; ZNF668 (BioGRID) [PMID 33961781].
RNF151 interacts with ZNF689 (BioGRID) [PMID 33961781]; ZNF777 (BioGRID) [PMID 33961781]; ZNF800 (BioGRID) [PMID 33961781].